hsa-miR-664a-5p
Homo sapiens, DIANA-TarBase v9

Targets supported by HITS-CLIP (48):
- ENSG00000290180
- MRTFA (myocardin related transcription factor A)
- CSNK1A1 (casein kinase 1 alpha 1)
- RB1CC1 (RB1 inducible coiled-coil 1)
- PPP1R12A (protein phosphatase 1 regulatory subunit 12A)
- ST8SIA3 (ST8 alpha-N-acetyl-neuraminide alpha-2,8-sialyltransferase 3)
- EPB41L2 (erythrocyte membrane protein band 4.1 like 2)
- ADK (adenosine kinase)
- CCNT2 (cyclin T2)
- MDM2 (MDM2 proto-oncogene)
- ENSG00000285953
- CHTOP (chromatin target of PRMT1)
- COG7 (component of oligomeric golgi complex 7)
- ARHGAP32 (Rho GTPase activating protein 32)
- PTPMT1 (protein tyrosine phosphatase mitochondrial 1)
- SORT1 (sortilin 1)
- MTCL2 (microtubule crosslinking factor 2)
- CHD1 (chromodomain helicase DNA binding protein 1)
- ZNF638 (zinc finger protein 638)
- APP (amyloid beta precursor protein)
- GRIN2B (glutamate ionotropic receptor NMDA type subunit 2B)
- RNF4 (ring finger protein 4)
- SMG5 (SMG5 nonsense mediated mRNA decay factor)
- RAB22A (RAB22A, member RAS oncogene family)
- ABAT (4-aminobutyrate aminotransferase)
- RC3H1 (ring finger and CCCH-type domains 1)
- EIF5A (eukaryotic translation initiation factor 5A)
- GNAS (GNAS complex locus)
- ISOC1 (isochorismatase domain containing 1)
- RALBP1 (ralA binding protein 1)
- NRIP1 (nuclear receptor interacting protein 1)
- DCTD (dCMP deaminase)
- AFF4 (ALF transcription elongation factor 4)
- PDGFC (platelet derived growth factor C)
- PURA (purine rich element binding protein A)
- CKAP5 (cytoskeleton associated protein 5)
- ZDHHC21 (zDHHC palmitoyltransferase 21)
- CSE1L (chromosome segregation 1 like)
- ENSG00000289027
- NDUFA8 (NADH:ubiquinone oxidoreductase subunit A8)
- POGZ (pogo transposable element derived with ZNF domain)
- AP1G1 (adaptor related protein complex 1 subunit gamma 1)
- CTDSPL2 (CTD small phosphatase like 2)
- ZDHHC18 (zDHHC palmitoyltransferase 18)
- RBBP4 (RB binding protein 4, chromatin remodeling factor)
- UBR4 (ubiquitin protein ligase E3 component n-recognin 4)
- KRIT1 (KRIT1 ankyrin repeat containing)
- COPS2 (COP9 signalosome subunit 2)

Targets supported by HITS-CLIP, PAR-CLIP (3):
SLC16A6 TIA1 CCNT1

Targets supported by PAR-CLIP (173):
HIPK2 HCLS1 ATP11B MOB3A EEF2K TET2 CCAR1 OBSL1 ZMAT3 KCNC4 ANTXR2 HMOX2 SPPL3 PSME3 RAF1 DDOST PIP5K1A PARP1 SON ARHGAP1 LCOR PRRC2A ACE PBX3 STAU1
STK4 MYC SIX5 TNRC6B SMG1 INPP5B SLC35B2 ZNF91 PTAR1 PCF11 PSAP HYCC1 COPS7B ELF1 NUFIP2 BIRC6 MKNK2 RRAS2 SS18 MT-ND4L EIF5 TAGLN2 EIF3H SMAP1 HACD2
KLHL9 BCL2L11 YWHAZ PIM2 ZMYND8 ZNF264 CRTC2 CCDC117 COPG1 RAC2 SRRM2 HMG20A CCL3 TRIP12 BRMS1L OTOP1 H4C16 TMEM94 SCRN1 ZBTB14 STK38 PSEN1 ZNF148 ATP2C1 RIMKLA
CLDND1 USP34 SCAMP1 TOM1L2 FAM177A1 MKI67 AREL1 RLIM ARID2 B3GNT2 CARM1 KCTD5 ERO1A RNF111 AZI2 ZNF644 NPR3 THUMPD3 CRY2 ENSG00000241489 NSD3 SGPP1 DAZAP1 GATAD1 TNRC18
PGK1 CBX6 LRCH1 GPCPD1 CYB5B H4C8 NAGPA USP4 G3BP1 RAI1 FOXJ2 MARK2 SCD BIRC3 ABCA3 KIF5B SPECC1 ACSL4 AKT2 LMO4 TAB3 AGO2 NUSAP1 ORMDL3 SIN3A
AK9 SEC62 MT-CYB CDK9 WDR7 RPL13A SIAH1 HSPA5 KMT2C TSPAN33 ZNF267 SF3B5 CAD RGS10 SLMAP BTG1 PDCD11 LARP1 VPS39 NUP54 ZPR1 OSER1 ERI1 CAPN15 MACC1
SHOC2 ACTB HNRNPUL1 NFIC MEGF8 SCAF4 CPT2 MTA2 DDX49 HELLS ZNF609 EIF4G2 PLPP1 SLAMF6 POLQ TAB2 EP300 DUSP7 SACK1H ASH1L RPS21 RNF10 NR6A1

Targets supported by qCLASH (3):
- BRD7 (bromodomain containing 7)
- MT-CO2 (mitochondrially encoded cytochrome c oxidase II)
- PRG4 (proteoglycan 4)
